Organism: Homo sapiens
Source: DisGeNET, all sources
Class: Laboratory or Test Result

Score 0.1 to 0.3 (7):
FAS, FASLG, CASP10, IFNGR1, PGM3, PRKCD, RASGRP1

Disease: Rheumatoid factor positive (finding)
UMLS: C0151379
